Organism: Homo sapiens
Source: ChEA3, GTEx co-expression library
Content: the 300 genes whose expression follows the factor's most closely across GTEx samples

Co-expressed genes (300):
TTC14, NPHP3, EOLA2-DT, GFOD3P, ZNF83, WDR27, RBM5, PNISR, GATAD1, ZNF471, DMTF1, KLF3-AS1, TIA1, ARMCX4, POGZ, AHSA2P, ZRANB2, GSTM2, HP1BP3, CREBZF, HEMK2, MSANTD2, ZNF280D, CPSF6, ZNF512,
ZNF558, ZFP62, CCNL2, INTS3, CLK1, KAT2A, STX16, RAD52, WDR6, SRSF1, PRPF3, MPHOSPH8, SRRM1, ZNF767P, KHDC4, ZNF559, FUBP1, DDX17, METTL3, ING5, PAXBP1, ZNF577, RBM39, CEP290, TTC28-AS1,
TRMT10B, PI4KB, HEMK1, RNPC3, U2SURP, ZNF135, GABPB2, TRIM52, ZBED5, ARGLU1, N4BP2L2, NUMA1, WBP1, SENP6, KCNQ1OT1, AMT, TARDBP, CEP44, RBM6, SRSF5, MRNIP, EXD3, KLHDC1, ZNF354B, DM1-AS,
LUC7L, OGT, SLC25A27, NFATC4, RXRB, TTLL3, ZNF783, RBM19, ZNF780B, ZNF841, SENP7, OFD1, PAN2, FHIP2B, NKTR, PHF2, DIDO1, ANKRD10, LENG8, INTU, NSUN5P1, CCDC14, CHD6, ZMAT1, ZBED8,
CARF, PRP4K, DPH7, SDHAP1, SUN1, ADAMTS9-AS2, LTBP3, ZNF662, CEP95, ZNF496, ZNF37BP, PNN, NEK9, PLXNA3, SUPT7L, E2F5, HNRNPH3, LENG8-AS1, TMEM8B, SPICE1, LINC02102, TTC17, SRRM2, SMARCC2, DVL2,
ZSCAN26, CD27-AS1, ANAPC4, RBMX, ZNF320, ZNF76, WDR19, HNRNPDL, ZNF638, LZTR1, ZBTB4, EBF4, RSRP1, PCED1A, CDAN1, PSMA3-AS1, EOLA1-DT, ZNF300, MALAT1, THBS3, ZNF518A, CTPS2, COL16A1, INTS11, POLI,
UNK, TRMT13, MAN2C1, CPLANE1, RBM25, CCNT2, INPPL1, CLK2, FAM193B, MTR, ZNF251, SH2B1, CPSF7, ZNF665, DCAF17, SETD5, ZNF594, WDR59, TBCK, FNBP4, POFUT2, WDR73, EPM2AIP1, MON2, MTA1,
MAML1, LZTS2, ZNF248, CCDC66, SIX5, ZNF226, TAF1C, CDK13, USP40, MED12, ZBTB26, TSHZ3, RAD51-AS1, DDX39B, SH3BP5-AS1, ZNF785, ZNF862, ABCD4, TIAL1, RPL5, ZNF678, SRSF11, ICE2, ZNF133, THOC1,
NICN1, MZF1, ZNF140, ACIN1, SF3B1, RUSF1, KANSL1L, DIP2A, ITFG2, RPL32P3, NR2F2-AS1, SNRNP70, GTF2IRD2B, TULP3, NSD3, GET3, ARPC5L, MYO15B, PRPF39, ZNF528, MTERF2, MATN2, ZNF345, PPT2, ZNF347,
TAS2R5, PHC1, SMO, NEAT1, LINC01278, WDR86, PNPLA7, LUC7L2, ALG13, PYROXD2, PHF3, ATN1, DVL3, NFKBIB, ADAM33, THUMPD3-AS1, MUS81, MTERF4, MLH3, ZNF436-AS1, EMC7, HGSNAT, TNRC18, PHIP, ATXN2,
MICA, UCKL1, ABCA10, PI4KAP2, ZFC3H1, HSF4, EVC, TNRC6A, ATP6V1F, ZNF182, WDR11, NINL, POP4, ANKS3, CBFA2T2, ISLR, METTL17, NR2F2, ZFP14, RRP7BP, KMT2A, ZNF397, HNRNPA3, MIR100HG, LRRC14,
DCUN1D4, LINC01089, SMIM12, GOLGA8A, EZH1, SMAD4, TMEM50B, URAHP, SDHAP2, GEMIN8, RBM12B, LRCH3, AAAS, SLC35E2B, INPP5B, ZNF618, D2HGDH, PRORP, ZNF875, MED23, ACP6, ZNF160, BBS9, PTRHD1, FAM111A

Transcription factor: ZNF514 (zinc finger protein 514)
